Loratadine
Homo sapiens, Enrichr library IDG Drug Targets 2022

Set type: protein targets of a drug or compound
Resource: https://drugcentral.org/

Genes (9):
KCNH2, HRH1, NR1H4, ABCB1, SLC6A15, KCNK9, CYP2C19, HTR2B, NR1I2
